Gene set: FOXN3-AS1
Species: Homo sapiens
Database: Enrichr library lncHUB lncRNA Co-Expression
Set type: genes whose expression correlates most with the named gene across public RNA-seq samples
Resource: https://amp.pharm.mssm.edu/lnchub/

Genes (100):
ALKBH7, ANAPC15, APRT, ARL6IP4, ATP5F1D, ATP5ME, ATP5MJ, AURKAIP1, C1orf50, CATSPERH, CCDC142, CCS, CDPF1, CHCHD5, CINP, COA8, COMMD4, DGCR6L, DHRS4L2, DNAJC30, DNAJC4, DNLZ, EDF1, EIF4EBP3, EMC9,
ENDOG, EXOSC4, FAM174C, FDX2, FMC1, GSTZ1, HDDC3, HINT2, INO80B, LAMTOR4, LBHD1, LENG1, LSMEM2, LYSET, MBLAC1, MDP1, MICOS13, MPND, MRPL23, MRPL27, MRPL28, MRPL41, MRPL52, MRPL53, MRPL54,
MRPS24, MYL5, NAA38, NDUFA11, NDUFA13, NDUFA3, NDUFAF8, NDUFB1, NDUFB10, NDUFB7, NDUFS8, NENF, NFKBIL1, NSMCE1, NUDT14, NUDT18, NUDT22, PET100, PEX39, PPCDC, PSMC1, RPL36AL, RPP25L, RPS19BP1, SDHAF1,
SDHAF2, SLX9, SURF1, SURF2, SWI5, TEN1, TFPT, TIMM10, TIMM9, TMEM256, TOMM20L, TRMT61A, TSR3, TSSC4, TZMP1, UFSP1, UQCC3, UQCR10, URGCP-MRPS24, USE1, YBEY, ZMAT5, ZNF524, ZNF593, ZNHIT2
